GO term: regulation of antigen processing and presentation
Species: Sus scrofa
Database: Gene Ontology annotations
Description: Any process that modulates the frequency, rate, or extent of antigen processing and presentation.
Identifier: GO:0002577
Parent terms: is a regulation of immune system process
Regulates: regulates antigen processing and presentation
Child terms with annotated genes: negative regulation of antigen processing and presentation (4); positive regulation of antigen processing and presentation (2); regulation of antigen processing and presentation of peptide or polysaccharide antigen via MHC class II (3); regulation of antigen processing and presentation of peptide antigen (4); regulation of dendritic cell antigen processing and presentation (2); regulation of T cell antigen processing and presentation (1)
Aspect: biological process
Evidence codes: IEA electronic annotation

Genes annotated directly (1):
- CTSS (cathepsin S): involved in, IEA

Further genes annotated to more specific terms (7):
CD27 CD74 HFE HLA-DOB THBS1 TREM2 WAS
